Cell type: Lymphocyte, Bone marrow, Hepatocellular Cancer
Species: Homo sapiens
Database: CellMarker 2.0
Cell Ontology: CL:0000542
Papers: Identification of Recurrence-Related microRNAs from Bone Marrow in Hepatocellular Carcinoma Patients. Journal of clinical medicine 2015 (PMID 26287250)
Tissue: Bone marrow
Condition: Hepatocellular Cancer

Marker genes (2):
- CD14 (CD14 molecule): experiment (PMID 26287250)
- PTPRC (protein tyrosine phosphatase receptor type C): reported as CD45; experiment (PMID 26287250)
